microRNA set: cyclin D1-CDK4 complex (GO:0097128)
Species: Homo sapiens
Database: miEAA, GO Annotations indirect mature

microRNAs (333):
hsa-miR-122-5p, hsa-miR-224-5p, hsa-miR-4720-3p, hsa-miR-8068, hsa-miR-548ak, hsa-miR-2861, hsa-miR-367-5p, hsa-miR-4483, hsa-miR-506-3p, hsa-miR-29a-3p, hsa-miR-6764-3p, hsa-miR-340-5p, hsa-miR-5009-3p, hsa-miR-4782-5p, hsa-miR-95-3p, hsa-miR-548bb-5p, hsa-miR-4715-5p, hsa-miR-603, hsa-miR-548am-5p, hsa-miR-1267, hsa-miR-24-3p, hsa-miR-646, hsa-miR-548c-5p, hsa-miR-6843-3p, hsa-miR-4789-3p,
hsa-miR-4803, hsa-miR-548o-5p, hsa-miR-448, hsa-miR-17-5p, hsa-miR-3652, hsa-miR-4524b-5p, hsa-miR-4646-5p, hsa-miR-152-3p, hsa-miR-7706, hsa-miR-26b-5p, hsa-miR-301b-3p, hsa-miR-4295, hsa-miR-744-3p, hsa-miR-301a-3p, hsa-miR-25-3p, hsa-miR-519d-3p, hsa-let-7f-5p, hsa-miR-539-5p, hsa-miR-4691-5p, hsa-miR-4500, hsa-miR-593-3p, hsa-miR-4746-3p, hsa-miR-4672, hsa-miR-3202, hsa-miR-138-5p,
hsa-miR-202-3p, hsa-miR-876-3p, hsa-miR-3941, hsa-miR-6792-3p, hsa-miR-640, hsa-miR-766-3p, hsa-miR-6735-3p, hsa-miR-4756-3p, hsa-miR-548ap-5p, hsa-miR-6884-3p, hsa-miR-4524a-5p, hsa-miR-3919, hsa-miR-365a-3p, hsa-miR-130a-3p, hsa-miR-96-5p, hsa-miR-548b-5p, hsa-miR-6794-5p, hsa-miR-6790-3p, hsa-miR-8054, hsa-miR-142-5p, hsa-miR-16-5p, hsa-miR-4666a-5p, hsa-miR-4664-5p, hsa-miR-4796-3p, hsa-miR-548ab,
hsa-miR-3170, hsa-miR-1271-5p, hsa-miR-711, hsa-miR-3666, hsa-miR-6511a-5p, hsa-miR-6838-5p, hsa-miR-6768-5p, hsa-miR-497-5p, hsa-let-7a-5p, hsa-miR-548a-5p, hsa-miR-4731-5p, hsa-miR-616-3p, hsa-miR-302c-3p, hsa-miR-3135a, hsa-miR-3137, hsa-miR-548d-5p, hsa-miR-323b-3p, hsa-miR-432-3p, hsa-miR-3648, hsa-miR-3191-5p, hsa-miR-34b-3p, hsa-miR-548ay-5p, hsa-miR-4748, hsa-miR-548an, hsa-miR-556-5p,
hsa-miR-4537, hsa-miR-518c-5p, hsa-miR-4261, hsa-miR-4695-3p, hsa-miR-558, hsa-miR-1299, hsa-miR-193a-3p, hsa-let-7d-5p, hsa-miR-3126-5p, hsa-miR-1243, hsa-miR-548j-5p, hsa-miR-655-5p, hsa-miR-545-3p, hsa-miR-3153, hsa-miR-4284, hsa-miR-380-5p, hsa-miR-3663-5p, hsa-miR-449a, hsa-miR-1234-3p, hsa-miR-374b-5p, hsa-miR-3189-5p, hsa-miR-3973, hsa-miR-216b-5p, hsa-miR-3940-5p, hsa-miR-424-5p,
hsa-miR-15b-5p, hsa-miR-1306-3p, hsa-miR-4533, hsa-miR-6501-5p, hsa-miR-4709-3p, hsa-miR-548ar-5p, hsa-miR-1-3p, hsa-miR-548i, hsa-miR-214-5p, hsa-miR-302a-3p, hsa-miR-5692c, hsa-miR-27a-3p, hsa-miR-4458, hsa-miR-6737-5p, hsa-miR-1193, hsa-miR-326, hsa-miR-145-3p, hsa-miR-4708-5p, hsa-miR-125a-3p, hsa-miR-3147, hsa-miR-196a-5p, hsa-miR-625-5p, hsa-miR-5197-5p, hsa-miR-483-3p, hsa-miR-9-5p,
hsa-miR-431-5p, hsa-miR-676-5p, hsa-miR-6878-3p, hsa-miR-1253, hsa-miR-320a-3p, hsa-miR-3910, hsa-miR-4804-3p, hsa-miR-548ah-5p, hsa-miR-93-5p, hsa-miR-454-3p, hsa-miR-4311, hsa-miR-5691, hsa-miR-4423-5p, hsa-let-7a-3p, hsa-miR-1199-3p, hsa-miR-15a-5p, hsa-miR-764, hsa-miR-1307-3p, hsa-miR-5706, hsa-miR-106b-5p, hsa-miR-211-5p, hsa-miR-124-3p, hsa-miR-548as-5p, hsa-miR-16-1-3p, hsa-miR-6747-5p,
hsa-miR-3148, hsa-miR-513b-3p, hsa-miR-6848-3p, hsa-miR-98-5p, hsa-miR-5572, hsa-miR-5196-5p, hsa-miR-338-3p, hsa-miR-9500, hsa-miR-4781-3p, hsa-miR-3907, hsa-miR-504-3p, hsa-miR-5087, hsa-let-7b-5p, hsa-miR-3622b-5p, hsa-miR-146a-5p, hsa-miR-21-3p, hsa-miR-6821-3p, hsa-miR-4691-3p, hsa-miR-608, hsa-miR-4666a-3p, hsa-miR-216b-3p, hsa-miR-145-5p, hsa-miR-559, hsa-miR-668-3p, hsa-miR-6805-3p,
hsa-miR-4651, hsa-miR-1910-3p, hsa-miR-5589-5p, hsa-miR-1293, hsa-miR-6867-5p, hsa-miR-101-3p, hsa-miR-5699-5p, hsa-miR-195-5p, hsa-miR-204-3p, hsa-miR-20b-3p, hsa-miR-4758-3p, hsa-miR-7107-5p, hsa-miR-6739-5p, hsa-miR-6741-3p, hsa-miR-6855-5p, hsa-miR-3934-5p, hsa-miR-651-3p, hsa-miR-6733-5p, hsa-miR-494-3p, hsa-miR-7112-3p, hsa-miR-593-5p, hsa-miR-4425, hsa-miR-513a-5p, hsa-miR-5197-3p, hsa-miR-2392,
hsa-miR-6819-5p, hsa-miR-4430, hsa-miR-6500-3p, hsa-miR-548ad-5p, hsa-miR-4633-3p, hsa-miR-183-5p, hsa-miR-378a-5p, hsa-miR-4464, hsa-miR-1257, hsa-miR-4747-5p, hsa-miR-6874-5p, hsa-miR-891b, hsa-miR-369-3p, hsa-miR-491-3p, hsa-miR-4638-5p, hsa-miR-449b-5p, hsa-miR-34a-3p, hsa-miR-6824-3p, hsa-miR-8066, hsa-miR-19a-3p, hsa-miR-106a-5p, hsa-miR-486-5p, hsa-miR-503-5p, hsa-miR-34a-5p, hsa-miR-5587-5p,
hsa-let-7g-5p, hsa-miR-875-3p, hsa-miR-5692b, hsa-miR-892b, hsa-miR-19b-1-5p, hsa-let-7e-5p, hsa-miR-466, hsa-miR-4735-3p, hsa-miR-3922-5p, hsa-miR-20b-5p, hsa-miR-1276, hsa-miR-323a-5p, hsa-miR-6875-5p, hsa-miR-548av-5p, hsa-miR-6873-5p, hsa-miR-34b-5p, hsa-miR-4716-3p, hsa-let-7i-5p, hsa-miR-548ae-5p, hsa-miR-6077, hsa-miR-216a-5p, hsa-miR-342-5p, hsa-miR-563, hsa-miR-1915-5p, hsa-miR-3714,
hsa-let-7c-5p, hsa-miR-6885-3p, hsa-miR-490-3p, hsa-miR-130b-3p, hsa-miR-18a-5p, hsa-miR-613, hsa-miR-8069, hsa-miR-758-5p, hsa-miR-3135b, hsa-miR-548w, hsa-miR-34c-5p, hsa-miR-20a-5p, hsa-miR-3157-5p, hsa-miR-8080, hsa-miR-374a-5p, hsa-miR-147a, hsa-miR-6818-5p, hsa-miR-5590-3p, hsa-miR-548au-5p, hsa-miR-7845-5p, hsa-miR-122b-3p, hsa-miR-5010-3p, hsa-miR-425-5p, hsa-miR-155-5p, hsa-miR-1471,
hsa-miR-6748-3p, hsa-miR-3194-3p, hsa-miR-574-5p, hsa-miR-92a-3p, hsa-miR-944, hsa-miR-548aq-5p, hsa-miR-708-5p, hsa-miR-520b-3p, hsa-miR-106a-3p, hsa-miR-6500-5p, hsa-miR-206, hsa-miR-18b-5p, hsa-miR-548h-5p, hsa-miR-520a-3p, hsa-miR-4797-5p, hsa-miR-576-3p, hsa-miR-4694-3p, hsa-miR-6812-5p, hsa-miR-3609, hsa-miR-193b-3p, hsa-miR-548y, hsa-miR-526b-3p, hsa-miR-223-5p, hsa-miR-653-3p, hsa-miR-298,
hsa-miR-383-5p, hsa-miR-541-5p, hsa-miR-3179, hsa-miR-516b-5p, hsa-miR-330-5p, hsa-miR-4643, hsa-miR-548k, hsa-miR-1-5p
